# ELF5 (E74 like ETS transcription factor 5)

Organism: Homo sapiens
Source: ChEA3 tissue library, ovary
Content: genes co-expressed with the factor in samples of this tissue

Co-expressed genes (300):
CYP4F22, CIB3, IRX2-DT, RPS6KB1, EEF1GP1, FOXI1, CRH, GATA3, DUSP13B, TPSP2, IRX2, TRIM37, PSMD6, ATP5F1AP2, EEF1A2, CPXCR1, RNFT1P3, MAOB, RPSAP14, NTRK2, PRDX1P1, VGF, RPSAP53, RPSAP17, LIN7A,
PPIAP14, SPMAP2, NME1-NME2, RPSAP66, HEATR6, CTD-2086L14.1, CD1A, IRX4, UBE2HP1, ANXA9, PPM1D, SULT2B1, RTN4RL1, RP11-77O7.1, RPL10P15, OR10G7, RP11-745A24.2, RP11-371A22.1, COL6A4P1, SPTSSB, RPL12P35, RP11-64K12.1, BATF, AC073900.4, MRPL35P2,
UGT1A8, RPS17P2, RPS8P10, NCOA3, RPL23AP48, FRMPD3, RPSAP10, TDRKH, CTD-2576F9.1, G6PD, RP11-514P8.7, RPL7AP58, SLC25A5P6, SPTSSA, RPS17P13, GOLT1A, RPL12P19, RPSAP7, CLPSL2, CYCSP39, RPL36AP39, PLPPR5, RPSAP19, PPIAP31, RPL17P43,
CDK7P1, RPL7AP56, AC004129.9, KLF17P2, PPIAP23, RPSAP39, RP11-728C8.1, EEF1B2P4, USP50, MANSC4, RP11-283C24.2, HSPB1P2, RPSAP29, RPSAP32, MCHR2, RP11-646D13.1, RPL7AP4, RP11-558O12.1, TRBV20OR9-2, SLC5A8, USP32, CTD-2192J16.15, RPL36AP45, OR9Q2, ATP5F1EP2,
KRT18P28, PHB1P20, MORF4, RPL7AP25, NHP2P2, PLCH1, RPL12P10, AC087499.5, RPS24P8, DDX43, KRT32, CTC-550B14.1, TUBD1, SMARCD2, RP11-436J20.1, RP11-983G14.3, BCAS2, KRT18P10, ABCG2, KRT18P25, RP11-184C23.1, GRIA1, TMEM117, ABCA12, PFDN4,
PXT1, RPL13P, ZMAT4, MSRB2, AC104843.3, RP11-553N16.1, RAB3A, RP11-428P16.3, ZG16B, RPL7AP66, RPL23AP96, RPL5P20, COX6B1P4, ABC14-864958H18.2, RPSAP43, RP11-324J13.1, SLC30A8, KB-1396H2.2, EIF4A1P4, ELOCP2, TMOD4, RP11-448N11.2, RP11-621K7.1, HSPB1P1, AC073072.7,
RPL12P41, ALMS1P1, LYZL2, RP11-126F18.2, AC078899.3, OR2H5P, TNFRSF18, OR4Q1P, SYT12, NOC2LP1, RP1-290I10.2, OR5AC4P, CTC-232H10.1, RPL23AP37, RP11-359H3.1, AC007365.4, TAAR4P, UGT1A13P, AC005017.2, OSBPL9P2, IGHV3OR16-6, RP5-1025A1.2, KRT18P35, RP11-338N12.1, RP11-131J4.12,
IGHV3-57, PTP4A1P6, SUCLA2P3, RP11-378I6.2, NCAPGP2, AC092570.1, OR7E62P, RP11-885B4.2, APPBP2, AC012493.1, RP11-123C21.3, EZHIP, RHOD, RP4-792G4.3, SULF2, SSX4, SSX4B, RPS4XP19, AC009474.1, RP11-21I4.2, RPSAP8, FBXO36P1, RPS3AP4, LRRC10B, AC105052.1,
RP11-107F6.4, SPATA2L, DBNDD1, KRT18P50, RP11-745I13.1, RP11-175P19.2, YAP1P1, RPSAP46, HMGB3P14, NME9, RPL4P1, MTND6P19, RPSAP76, KB-1683C8.1, SPATA31H1, AC018755.16, RPL12P2, SP6, CAPNS2, RPSAP5, RP1-276J11.3, RP11-435I10.4, IRX5, MEIOSIN, RPSAP45,
CES5AP1, RPL23AP65, VENTXP4, AC083899.3, RP5-837I24.1, BTF3P8, RP11-395G17.1, OR4A1P, RPL4P2, AC025263.3, AC103563.7, RPS18P6, MTND1P35, PGC, RAD51C, PDE5A, IGHE, RP11-435F13.2, TNN, LMTK3, RP11-1085N6.1, ECT2L, RP4-612B15.2, RPL13P12, RPSAP42,
PSMC1P9, THOC7, BOLA1, VPS26AP1, RPL7AP6, NUP210L, HSD3B1, RPS4XP20, SYT3, RPSAP49, RPL36AP51, RP11-244K5.6, OR11A1, RP11-339A11.1, MCCC2, RPS15AP40, KCNK2, FUT9, RPSAP27, MEP1B, GYG1P3, PANX3, RPL9P31, KRT18P68, PPIAL4D,
DHRS4L2, CTNND2, RPSAP3, NMB, KRT18P39, BMP5, CLCA2, RP11-133K1.1, ARMC10P1, RPS7P9, RPL7AP14, TRIM43CP, HNRNPKP4, RPL18P11, PDE6A, DAB1, PHB1P11, BX842568.2, TACO1, PFN1P1, OR9A4, AC026271.5, CEP15, NAALAD2, RP11-51F16.8
